Organism: Rattus norvegicus
Source: Rat Genome Database disease ontology annotations
Evidence codes: ISO sequence orthology

Genes annotated directly (11):
- Il10 (interleukin 10): treatment, ISO PMID:23878501
- Icam1 (intercellular adhesion molecule 1): ISO PMID:9916118
- Il1b (interleukin 1 beta): ISO PMID:11895986
- Il6 (interleukin 6): ISO PMID:11349084
- Mmp9 (matrix metallopeptidase 9): treatment, ISO PMID:16384971
- Il18 (interleukin 18): ISO PMID:12023376
- Tlr2 (toll-like receptor 2): ISO PMID:20012880
- Il1rn (interleukin 1 receptor antagonist): ISO PMID:9423885 | treatment, ISO PMID:11895986
- Tlr4 (toll-like receptor 4): ISO PMID:17065506; ISO PMID:20012880
- Cebpb (CCAAT/enhancer binding protein beta): treatment, ISO PMID:23626014
- Tslp (thymic stromal lymphopoietin): severity, ISO PMID:30128494

Disease: Pseudomonas Aeruginosa Keratitis
Pseudomonas aeruginosa infection of the cornea which sometime follows the wearing of contact lenses.
Identifier: DOID:9006966
Synonyms: PA keratitis; Pseudomonas keratitis
Parent terms: is a Bacterial Keratitis
